Gene set: PMC7249489 F2
Species: Homo sapiens
Database: Enrichr library PFOCR Pathways 2023
Study: PMC7249489
Set type: genes read from a pathway figure of a published paper
Resource: https://pfocr.wikipathways.org/

Genes (10):
MLST8 PLP2 RHEB TSC1 MTOR DEPTOR PDK1 TSC2 PTEN RICTOR
